Organism: Homo sapiens
Source: GTRD 20.06 (part 2 of 2)
Method: at least one ChIP-seq meta-cluster of the factor in the promoter, -1000 to +100 bp from the transcription start site

Bound genes, continued:
UQCC1 ASB1 DNAJC25 BZW2 JUNB DCAF16 LPAR1 RAB6A LOC644169 UBAP1 RREB1 RNU6-1069P POLD2 TRIP6 SPDYA CUL3 ABCA8 COSMOC ATP2C2 SIPA1L2 AC074032.1 AL583839.1 CDC42BPG ENSG00000264488 RPL15
ATG16L2 AL359258.2 CCDC159 MDP1 RPA3 AC126121.2 SNUPN SPATA33 UNC119 POLG-DT DNAJC17 DNMT3A ENSG00000228624 C15orf61 ENSG00000258465 LINC02614 TRIM35 KHDRBS1 GDE1 AC091173.1 SRRM1 NUBP1 CWF19L1 PHF19 FBXO4
IL1RN NR1D2 ACSL3 MIR760 GLMN ENSG00000258665 PRMT2IP ABI2 GBA1 TMEM208 MYO9A AP001432.1 TRMT61B NPM1P30 CA11 SLC35A3 SPAG17 LINC02331 HNRNPA1P17 ANAPC13 RNU6-34P AL078605.1 DNAH11 AC004895.1 TIMM23
ADNP MTA3 ZBTB35 ABCC10 ENSG00000262681 ENSG00000228274 ENSG00000272556 HSH2D ENSG00000271938 NXF1 UBE2QL1 UNKL PPP1R37 SCAT8 MAP3K13 TMX3 SLC6A12 TMEFF2 ARHGEF10 MIR100HG SFT2D2 SRBD1 GJA1 KATNB1 ZFP69B
ENSG00000258325 DUSP13B PSMD5 LINC02200 AC013509.1 ENSG00000253455 KDM8 ALKBH3-AS1 ARHGEF12 COL16A1 HDIP1 ENSG00000236318 DPH2 DEPDC5 AL451069.2 NKIRAS2 ENSG00000239332 ALOXE3 RN7SL326P YARS1 EFCAB6 EIF2B3 RN7SKP244 NPC1L1 SYNE1
LYPD3 SPPL2A SLC37A4 ARPC5 CREBZF EIF6 IGFALS ZFAND2B ENSG00000267640 CDK1 TRO RPL4 AF111167.1 AC060234.3 SLC48A1 ATP5MF TMEM134 CFLAR CLASP1 CREBBP GNB1L LSS CLCF1 ENSG00000280423 EIF1AD
CIBAR1 POLD3 UNC13D EPB41L3 EPRS1 CD164 SLC35E2B ZFYVE27 ENSG00000145391 ABHD12 NDRG4 RANBP2 RNU6-161P GABRE FOXO3 GTPBP2 RAB5IF TAT CEP83 SH3GL1 DIAPH1 STARD7 LRP1B NLRC5 ACER2
KCNJ13 TBC1D17 GSK3B SERPINI1 RNU6-667P LINC01513 ALPK2 IST1 VTRNA1-3 TBCA CHD8 CDK13 RBBP5 HMGN1P33 ZNF205 ELAC2 ESPL1 CENPK TRIM2 RNA5SP68 EXTL1 NFE2L1-DT ENSG00000276718 APLP2 ENSG00000228143
LINC02057 STX7 TEX12 PLA2G4E-AS1 CYB561 ALKBH3 UBE2A TRMT112 SRPK1 ENSG00000248616 IDE REV3L SDHAF3 LINC01812 ENSG00000272762 ENSG00000249129 ENSG00000259498 PPP2R3B AC009961.1 PRIM1 SNX29 SNORD19B ENSG00000120341 TCEA2 NRXN2
AC087362.1 LELP1 ENSG00000251131 HMGXB3 TDRD10 HIRA AC034206.1 UBASH3B RGS5 LIN54 SCN10A ENSG00000223831 L3MBTL1 ENSG00000275634 CHD1 PCYOX1L WDR59 STAG1-DT BAX RAVER2 MMP13 ENSG00000250322 MYO1D CYP2R1 CS
POC1B-GALNT4 MANCR CHMP4A NAA60 AMZ2P1 HDAC4 GALNT16 PPM1G ADAMTS17 ENSG00000163156 COX6B1P6 DENR DAG1 DCAF5 RNF26 AKAP1 HIBADH MIR30C1 FEM1AP3 ENSG00000259474 RBM28 LINC01925 ENSG00000258120 DUS2 ENSG00000226912
PABPC1 ALDH1A2 DDX3P2 OSER1 STX2 VLDLR-AS1 FAM86JP RNU6-859P SMAD7 CCDC191 MS4A8 LSM8 FERMT2 AL353796.1 SLC30A8 LOC124901168 ENSG00000273674 ZDHHC18 ENSG00000234177 ENSG00000124224 CBFB RAB33B COX7B AREG TNFSF9
KIF2B RAB2B LINC02321 AC026780.1 ARHGEF3 MAP4 ENSG00000271361 PCGF5 ENSG00000235497 RN7SK MKRN2 ENSG00000230710 ENSG00000246334 TKTL2 ENSG00000237352 ENSG00000184220 ENSG00000236811 FAM50B ENSG00000262352 AC092068.3 CWC22 ENSG00000223621 PMPCB TAF1D AL163051.2
H2AC2P KCNAB1-AS2 TRMT10C CENATAC MTCO1P55 ENSG00000252192 RNU2-30P CLOCK ASAH1 MIR549A OAT MIAT PSMB4 LINC00941 DCP1A NCLN SCP2 ZBTB7B XPR1 LINC-PINT KBTBD2 DGKH OXLD1 PSMC2 SSR3
RPS15A TNPO2 SSTR5-AS1 CSNK1E HYI-AS1 PFKM PIGN COL21A1 DEPTOR CCL26 SEM1 SOWAHC H2AC8 ATP2A2 DUSP2 KLKB1 LRRC7 ENSG00000244039 ENSG00000271385 VRK2 PSMD14-DT PRKCH EXOSC6 ENSG00000216966 FBXL12
NR2F2-AS1 SNTG1 EML2-AS1 CBR1 LOC124900400 MIR1296 ZFX RETSAT TREX1 KIAA0825 CNOT10 JSRP1 MIR5197 PLD1 NDUFAF5 PDIA6 TCF4 AC092130.1 CDC34 PITHD1 APOL2 AFM ETV2 SMAD1 HIPK1
SRPRB ERGIC1 EYA4 CC2D2B EIF1AY MEPCE MIR4503 C1orf198 PMEL PLGRKT DNAJB1 MGST3 AL583722.1 SLC19A3 TAF1A-AS1 CNTNAP2 MFSD12 GLOD4 AHSG CCNQ AP3S2 LMNA LINC02870 PICALM BTBD10
PYROXD1 SPTLC1 EAPP TASOR2 DEPDC7 ZNF394 KRTAP2-4 HECTD2 ENSG00000234811 ENSG00000279428 GDPGP1 TM6SF1 PCBP2 SPAG16 ENSG00000244879 FAR2-AS1 GRB2 RNA5SP450 ATP6V1G1 DUSP14 TFDP2 FLG-AS1 PSMB7 SLC26A1 PTPRC
SMYD3 ENSG00000225506 AL021026.1 ENSG00000232212 SOCS3 KRABD4 ENSG00000279250 CCDC88C DNAJC7 LLPH VCP HDHD5 AC074327.1 BTN3A1 ARL15 ORC5 SLC25A11 OR5K3 LINC00261 ENSG00000274755 RNU1-38P SULT2B1 AC009806.1 EFHC1 SEC24C
ANKRD61 KLHL15 WDR11-DT RPL7P30 SNORD105 GMPPA ENSG00000280129 RN7SKP175 SKAP2 BRCA1 ENSG00000260018 GIGYF2 AHSA2P BAIAP2 ENSG00000255027 ENSG00000228616 CNBD2 DLX4 SNORD12C PCSK7 HTATIP2 IL6R RASAL3 PIK3C2G TMEM33
ENSG00000249378 TOX4 TENT5C CSH2 SOST DVL2 TUBB LYPLA1 MRPS16 KDM2B NHSL3 HMGCL NFIC ENSG00000272645 NAA20 GTF2IRD1P1 RNU6-332P GRAMD1B CCDC34 WDR74 GGA2 OSR1 LINC02541 RPS3 MGST1
EXOC2 BNC2-AS1 DGKI HCP5 AC063923.2 SPATA1 TMCC1 LOC124905290 HEPN1 GSPT1 ENSG00000259424 AL139349.1 OR4X1 CPNE8 AC004241.4 ENSG00000237799 MANEAL WDR36 CRPPA ZFAT RPL21P43 LZIC POLA1 KDSR TMEM242
ENSG00000263809 VWA5B2 IRF2BP2 C11orf40 NDUFS8 ENSG00000231743 TMIGD3 TTC9C AGMO PAFAH2 ERLIN2 AP001120.1 EIF2S2 INO80B-WBP1 CEP290 RBM48 ZNF799 ENSG00000236240 ENSG00000224616 ENSG00000276214 SCN2A MIR4271 TATDN3 ASPM TEX50
MCM3 TVP23B ERMP1 ENSG00000257113 LINC01511 ZNF84 STAT5A AC012055.1 MYH3 SENP7 NFX1 SYT7 RNA5SP264 GOLGA7 LINC00703 NAE1 SNORA80B PTPN9 COPB2 RIOK2 AC091946.2 TLX2 DIS3L UBE2D3 TBC1D2
WDR35 CAPN10 SLC30A4 TBX3 MARVELD2 MPHOSPH8 GBP2 SFXN5 KLHDC2 ENSG00000258404 FBXO33 AC040174.1 EDRF1-DT AADACP1 FAM184A SLC16A10 MATN1-AS1 MIR4435-2 XPC MED24 LINC02343 CLN8 HPSE2 PARN GDI2
CCR3 SIVA1 FBXO2 STK11 TRCR1 CNTRL EDC4 BATF MBP MIR130A ENSG00000240328 LINC01623 SNHG17 ITGAL PCDHB16 ZNF221 TLL2 LOC101928628 MIR1256 AC010883.1 CCDC146 FBXL9P PMM1 ATF6 CDS2
RPL31P22 ARID5A SALL4 AC091820.2 TOMM22P6 CCNJL BRF2 DNAH12 THOC1 IQCF1 NEK9 Z97652.1 LRIG2 RNU6-1106P SNORD36B UIMC1 ENSG00000275980 PDCL MIR4531 AC134349.1 COMTD1 AL358781.1 ISLR2 MTRR STMN3
AC005736.2 RPL37 DCUN1D5 YTHDF2 ZFAND2A-DT LINC02015 IKBKG ENSG00000235371 ENSG00000280265 AMBP SIKE1 PBX1 RPSAP52 HM13 CFAP74 ACP2 CALHM3 ENSG00000240790 CDC45 RNU6-1059P ENSG00000231547 CCL3-AS1 MIR4437 RN7SL132P GFI1
LIMA1 SS18L2 AC007495.1 RNU4ATAC13P LRRC37A3 SDAD1 KRT19P2 MIR4435-1 PTPN1 LUC7L KIF18B STRBP MAP2K2 AC007785.1 RAD52 EYA1 OFD1 ADAM12 LRRC28 FTX CUEDC2 HAPLN1 UBL7 PIP4P1 RNU7-35P
MIR99AHG BATF2 EHD1 ENSG00000250740 KAZN RAB30-DT ETDC ENSG00000259867 SLCO1B3 ENSG00000258711 PLAA MCM4 PIK3IP1 PDE7B-AS1 GPHN MBIP MTMR9 IL10RB EYA3 CARD8-AS1 API5 MCCC2 CHIT1 ENSG00000250264 SMOC2
EIF4A3 ITPRID2 POU6F2 PDLIM2 RNA5SP216 CNTLN APOBEC1 RN7SL541P GOLM2 KIR3DL1 LMTK1 SCAMP5 NUBPL AP1AR MCEE LOC105373314 EMC10 AC022001.2 VRK1 ENSG00000218261 Metazoa_SRP ALB RFC3 MIR8088 AIF1
ENSG00000225949 AL023881.1 ENSG00000270084 DOT1L LINC02052 MRPL30 ENSG00000225531 SDC4 GPATCH3 RN7SKP194 ADSS1 NUFIP2 DAAM1 DHX15 AL354892.2 FAAP20 USP47 ENSG00000231328 SELE ENSG00000229498 MAK16 ENSG00000220030 CNOT6L IQGAP1 RBM41
PLEKHG4 ZCCHC17 CALN1 TEAD1 MRTFA ENSG00000258509 RN7SL116P CSP2 MRM3 OTOF ENSG00000249829 CLK4 LOC124900342 WDR44 ENSG00000227492 RNU2-56P FRMD4B NMT1 HINT3 PRPF40B PIWIL4 SCIRT AC106744.2 UBAP2 FHIP2A
MYLK FSIP1 MYH9-DT SBF2 JOSD2 AL390774.2 ANK3 AC026367.2 COLQ PRKCI ZNF8-ERVK3-1 RNF167 ASPH ZNF488 SPRY1 TRAV13-2 SPATA20 FNDC5 PPP1R2 ENSG00000269514 TRAF4 PTPN3 ELP3 ZNF821 AC008440.3
PPFIA4 ELL AC013248.1 RN7SL408P MRGPRG-AS1 CCDC186 ARPC2 PPP1R26-AS1 PLXNC1 PCDH9 PTDSS1 MTCO1P18 SNAPC4 RPL10A GTF3C1 MYBL1 RHOG NEK4 ACTR1A PRICKLE2-AS3 RPS11 CSTF1 HYAL2 KPNB1 AC092954.1
POPDC3 ANAPC10 LINC02274 TMEM69 ENSG00000270160 BMAL1 FRY TXNIP PDZD2 UGGT1 PTCD1 TECR ROMO1 CFAP57 ZNF580 CYP1B1-AS1 ATL3 ENSG00000279114 FOCAD MIDEAS SLC9C2 ENSG00000279086 RPL17 CLEC7A RNU6-323P
DOCK8-AS1 TIAL1 AL512643.1 AL358933.1 ENSG00000230993 C12orf57 APBB2 AL139099.4 ETV5 AC005609.5 UBA1 ESR1 NDUFB5 EEF1A1P23 CSGALNACT1 RNF149 ENSG00000277755 ENSG00000275693 ATP11C MORC3 SLC6A15 RN7SL282P ARHGEF33 C2CD5 FBXL20
SAMD8 ZNF346 LINC00160 KPNA6 ZHX1-C8orf76 CLN5 ENSG00000226808 AC135279.4 TUBGCP5 MAPRE2 RPL7AP47 HNRNPU RPL9P28 GTF2F2 RNF40 POLR2E MPPE1 BRD2 UPF3B RN7SL727P C12orf76 CKAP2-DT AL157400.3 INTS1 ENSG00000279379
ENSG00000223402 EHBP1 LINC01270 LINC01315 TRAPPC3 PTGES3 MCM2 AP003170.4 CDC73 BIRC2 NDUFB1 CNOT7 SCG5 PIWIL2 CRB1 ENSG00000229875 P2RY12 RAD23A ATP5MC1 KIAA1191 KPNA7 C21orf58 ENSG00000267737 ENSG00000223745 IRF9
ENSG00000225209 SKA1 TCIM ENSG00000235665 ENSG00000249776 ENSG00000267334 RN7SL97P RACGAP1 HNRNPK PLSCR5 FASTKD5 ENSG00000279799 HBS1L RGS22 TSFM AC104777.1 AC005618.1 SF3A3 WT1-AS ST7-OT4 KCNIP2-AS1 BUB1B ADGRV1 FAM174C PLCXD1
AC012368.2 ZNF543 ENSG00000267322 FCRL4 SNHG11 FUS CDK11B AGBL2 MRPL46 ATP6V1E2 SLC35F4 HEPH ALG10B MRPL24 TAF1A LGR6 AC009133.2 C2CD2L TNNT1 RNU6-889P CCDC158 ENSG00000258691 RNU6-951P TMEM115 COPS7B
TOMM22 RNASEK-C17orf49 ELP1 TCEA1 EIF1 PIP4K2B ENTPD2 EDNRA AC021506.1 ENSG00000100101 RNU6-317P ZFP2 TRIB1 M6PR ENSG00000224713 COL18A1-AS2 ENSG00000283519 H3-3B ENSG00000253817 ABRAXAS2 RN7SL174P LRIF1 RPL8 SCARNA1 ENSG00000255376
FNBP4 THAP1 PTGER2 ENSG00000235308 CSTF3-DT THOC5 TYRP1 FUT4 SLCO2B1 JADE2 ENSG00000270761 HOXD3 CTNNA2 IER5L PRMT1 SNAP29 MARVELD3 ACADVL FGF13 TTC5 SYMPK ENSG00000254917 BMS1P1 LINC01978 APBA3
ENSG00000283352 STOML1 BROX ZNF350 HEMK2 HSPA4 LAMTOR5 AAGAB CLIC1 TPK1 CDH5 ENSG00000229715 NOC4L ARF1 AC008443.4 PSMA4 AC016405.1 SLCO6A1 HCAR3 EEF1G ENAH LSM12 MAD2L1BP ENSG00000225742 SAMD12
SRPX2 ARPC4 TMEM63B SMCO4 AL157392.4 TUBA1B CTIF RNF34 ENSG00000260498 PRAME ENSG00000249312 JRK BLM DOCK5 SH2D6 LOC107984948 CKS1B TRHR HIF1AN RPL10P7 CHD9NB PCNX1 AIFM2 ENSG00000213590 AC137630.2
PARD3 DNTTIP2 KNSTRN OGA CDH18-AS1 MIR6782 LACC1 SEPTIN11 RYR3 GPC3 TRBV14 EIF3A ENSG00000226243 MMACHC ZZEF1 MTRES1 ZBED6 MANBAL TMED4 VPS11 DPY19L1 DGKA AP001107.5 ACIN1 DCAF1
PSMD1 UBE2F-SCLY TOR1AIP1 EHHADH-AS1 MIR4638 SON PRR5 PRR7 PHKB UTRN ARID1B CCDC66 C1QB PDE4B EFCAB14 PSMG3-AS1 PLOD2 PAK1 AMZ2 PDE6D SNRNP27 SNX1 ZNFX1 ENSG00000272834 ENSG00000233396
MRPL16 ENSG00000253546 AFTPH CCNL1 ENSG00000250529 ENSG00000234513 ENSG00000234961 RPS8 LINC01275 ROM1 ABHD14A-ACY1 NCAPD2 ENSG00000279235 SENP6 KCNMB4 ZFP64 EGLN3 C19orf12 WDR6 GCSHP6 CASS4 ENSG00000223984 SSBP2 KHNYN NPRL3
CDKN2C ENSG00000253233 SUB1 LOXL3 OR1X1P ENSG00000236591 CRY1 HMGN5 AL118558.3 GORASP2 ENSG00000254610 RD3L CCDC117 ZNF8 PUF60 BCAR3 PLD2 UBXN6 GPR137 TUBAP10 ENSG00000228700 LONRF1 ESCO1 MEIS2 LOC730668
FNDC3B BICD1 ENSG00000260404 AL389889.1 CYP2C18 SCAF11 HPS4 TTC23 FGFR2 ABHD14B AC093512.1 GLB1L USP44 SRRM2 H1-4 LOC124902453 CEP57 PPP1R8 FASTKD1 AKAP10 ENSG00000189089 ENSG00000214900 ENSG00000279600 ENSG00000255104 WDFY1
AL596094.1 SLC38A9 TBC1D20 ENSG00000234690 MBTPS1 SNORD46 LRRC41 EIF4E2P1 DNAJC27 SPOUT1 MON1B BMPR1A ZNF843 MLXIPL ENSG00000273004 STX16 DOK1 GABRR2 KDM5C SV2C ABCA17P WASHC4 FP325330.2 PKNOX1 CDHR2
SAR1B GVQW3 LBHD1 LMNTD1 PLAG1 LOC283683 LOC127814295 COPZ1 KCNIP2 LINC03050 UBOX5 IGFBP4 TAB2-AS1 PBLD ENSG00000266448 AZIN1 RRM1 LOC124903031 ENSG00000243025 LINC03143 HSP90B2P UCHL5 GOT1-DT AL049794.2 LTBP1
ZBTB8A SLA RBM25 CRTAM PINX1 AL138820.1 ENSG00000261645 SMIM12 RPL17-C18orf32 MIR4458HG ANGPTL6 ENSG00000233918 ELN-AS1 CPS1 AC099687.1 PSENEN CFB HSD17B11 C6orf132 BTBD19 PIK3C3 RPS6KB2 MDH2 DR1 USP10
NOTCH2P1 AKAP11 HOMER2 DMP1-AS1 ENSG00000270255 AL121890.5 LRRC8A GRIN2A FLNB ENSG00000273734 TGOLN2 IFRD1 PRKACB ENSG00000139323 ENSG00000196295 NARS1 ARFRP1 VPS9D1 KLHL21 ENSG00000283402 RBM23 PDXK MCRS1 AL357033.3 MIS18A
ATXN7 DEF6 TUT1 CREM TOMM5 CXXC1 BBS10 AL359636.1 FGD6 RN7SL30P LINC02018 RNVU1-6 RPL41P2 UPF1 ZNF8-DT LOC107984195 ROCK2 DHX8 SAMD4A LINC01859 AL451137.2 ENSG00000280987 KCTD14 ARHGEF18 ELMO1
KIZ HOMER1 RFX8 SELENOW CEBPZ COX14 POP4 SELENOK LHFPL5 LINC02028 AC245014.1 SLC16A6 AHCYL1 SNRNP35 PPP1R35 AJ003147.1 ENSG00000234604 RAB3IL1 FBXO11 ENSG00000230312 METRN STIL RHBDD1 ATP5F1D NCAPG
SLC38A11 CIMAP1C FLVCR1 LPL GNB2 MIIP ADGRL2 ZNF277-AS1 WEE2-AS1 CDT1 CRACDL MAFG FAM20B ZNF143-AS1 SLCO1B3-SLCO1B7 TOP3B ACTP1 CCDC9B GCKR MTMR2 KLHL38 CFAP70 BCAS2 KHDRBS3 MYPN
NDUFS4 ANXA2R ZNF75A AKR1B10 SESN1 LINC01919 ENSG00000277583 SRP54 TRIM41 GAD1 DPH1 SNX18 ENSG00000253618 KRT8 MT1X SUFU RNF13 CCDC142 PSMC3 IBTK NFATC2IP STK17A ENSG00000197099 ACADSB SLC7A6
CTU2 GLRX3 WDR77 LINC00871 FGG MCM3AP-AS1 CCDC88B SLC34A3 MIX23 ENSG00000227198 LINC01827 AL356310.1 UBE2E3 RN7SL643P SRSF9 PRRT2 ASB8 RHOQ LIN7C IMMP1L P2RY6 RAN ISG20 SLC50A1 NBEAP2
RNU6-743P SPTY2D1 CDK5RAP2 AF121898.1 VCF2 BAIAP2L1 CRYGN GTF2F1 ZC3HC1 LBR TMEM266 FAM117A LINC02535 MAP4K5 TVP23C PPM1A INTS14 MIR933 BNIP1 TFEC INO80C AFAP1 CASKIN2 ENSG00000240520 ENSG00000236911
STIP1 LOC107986837 LOC100422188 USP53 RTN4 AC104463.1 ZNF341 RPLP1P10 AGBL4 ENSG00000253213 ADGRA3 ENSG00000139656 SLC14A2 ENSG00000213033 EFL1 AHI1-DT GPNMB MED23 LINC00242 MSANTD3 LINC01148 DHX40 AL162171.1 SMAD2 ZBTB32
IL10 H2BC10 C3orf62 RCC1L RN7SL304P ATF6-DT LINC01011 SNHG29 ZNF213-AS1 DSE EEIG1 STAU2-AS1 PLXDC1 PCAT7 LPAR6 LOC105372988 GDF9 GCNT2 USF2 LOC100287498 MSANTD2 GJC1 SEC61G-DT SCRN2 NDUFAF4
EHMT1 LOC100420801 TMEM236 ENSG00000224944 CFDP1 CIITA ATP5MF-PTCD1 VAV3 KCTD1 MATK LINC01128 EFCAB7 ECD SV2B UBE2D2 BCAN-AS2 CDHR1 RUBCN ACOX2 AC016257.1 LOC100533628 RBSN ENSG00000253456 YPEL5 OR10S1
ARHGAP21 ANKRD12 LMCD1 CTBP2 ZSCAN30 AC015911.2 DMXL1 ENSG00000217680 PLEKHG1 SCARNA2 UBE2F CHRNA4 SPHK2 SYNGR4 TBL1XR1 SETX PLD3 REXO5 ENSG00000274823 MTCO1P15 CASC16 RPL21P68 RNU2-47P CCDC12 LINC01227
CCNDBP1 DOHH CASC8 OSBP2 MECOM ENSG00000223478 AP001160.2 BRD9 LRRTM2 JAML ENSG00000215447 MYL12A AMBRA1 BHLHE40 AP3M2 LMAN2L IFI44 DGCR10 SLC4A5 KDM3A NUF2 PRRG2 SLC36A2 CERCAM CNOT6
MED13 FAM220A ZC3H6 SBNO2 CDKN3 TSSC2 ENSG00000215067 ENSG00000231648 UNC79 ERGIC3 AC010733.2 RAB4A ENSG00000253997 AL365205.3 SH3BP5 ISOC2 HNRNPR ENSG00000273009 DUSP7 AP003692.1 CC2D1B LRP1 ENSG00000215154 ENSG00000279320 EBPL
RSRC1 CATIP GPR146 SLC43A1 ENSG00000260113 ENSG00000279230 S100A16 RAB5B SEH1L THOP1 ATP5PB LOC100419356 MRPL39 IGHD3-16 HSP90B1 CLMN GRWD1 NANS ENSG00000279243 MANEA GAK RNA5SP153 ZNF33B PI3 CBX1
DMTF1-AS1 SLC7A11 ENSG00000260657 PLPP5 MYH15 CDH18 ASB9 ITSN1 PRKCE PCDHA10 LOC105375233 SEC63 TDO2 NQO2 KCNQ2 PDGFB RNU6-394P ENSG00000279499 PPARD TEX2 AC093904.1 LOC124900476 NABP1 LIPT2 SH3BP1
EIF3G FARP2 PTPRS ST8SIA3 CP ENSG00000269352 SEC13 PIK3R1 RPS14 GTPBP3 DPP4 RAD51B INSIG2 DEPP1 SND1 MRO DDX51 AC103724.3 PFKFB3-AS1 PRPF8 PKIB NIPSNAP2 ENSG00000158747 ZNF195 STAT4
LINC00560 RN7SKP179 ENSG00000279189 TLN2 VIM-AS1 MAMSTR PTPN22 DTX3L CBLN3 Z93930.3 ISG20L2 RN7SL299P Z97653.1 ENSG00000235617 MIR3649 YIPF2 ZBTB48 LTF ABHD6 RAI1-AS1 CPSF1 CCDC141 ARHGAP15 KRT5 ATP2B4
ABCC3 ZBTB38 S100PBP EXOG AC130343.2 ZNF25-DT EEF2 RPL36 GTF2H4 MRPL47 RNU6-150P RNU4-41P JPT2 LINC01391 ENTPD1 NT5C3A AC027271.1 E2F6 LINC01708 AC026803.2 ENSG00000279363 PADI4 RNF135 HADHB TBCB
NCOA3 TPRXL LINC02608 MAFA SNRPE PIKFYVE EOLA2 ANXA2R-AS1 RTL3 MBTD1 YY1AP1 ENSG00000236751 AC011939.3 VPS4A SLC67A2 ZFAND3 AC025766.1 ENSG00000251288 PHACTR4 PREX1 SOCS6 AL512506.1 ENSG00000268744 R3HCC1L LUC7L2
MOB3A SLC45A4 AGTRAP LINC00706 AC026785.3 ALG1 LAMB3 ENSG00000220412 XPOTP1 ANKRD2 ENSG00000278754 PCOLCE2 MEF2D FHAD1 CD163 CFAP418 ENSG00000223867 SECISBP2 GNPTAB CORO7 SNF8 VPS13D GMFB LINC02901 ALDH7A1
AC010327.5 NCOR1 ENSG00000278587 RNU6-1246P ZNF136 DDX47 LSM6 CLEC2B SINHCAF ENSG00000245330 CNTN4 MAPK1IP1L WDR19 ENSG00000279886 DDX23 TMEM39A MRPS7 ATP5F1AP4 SNRNP40 HSCB ENSG00000278874 ENSG00000259265 JMJD7 DHX37 ITIH1
MTCH1 CTAGE13P HNRNPH1 RNU6-406P ANKRD13A RNU6-214P SYNGAP1 ILF3 APOBEC3A PSMG3 RAB18 PKD1L2 DST ENSG00000258629 LRRC8B AL109811.4 MGRN1 ZNF337-AS1 SLC12A8 ENSG00000283162 ATN1 GGA3 CKAP2 MICB PCBP4
NSRP1 RPS15 MAPKAPK3 TCEANC MTF2 ENSG00000273252 OSTC RAB31 RNU6-497P ANKAR KDM4C ENSG00000227919 RNVU1-33 CPVL RGL1 MICU2 DNAJB13 AMPH PTCH1 LINC02716 CACNA1D ENSG00000273571 ENSG00000236107 EMC1-AS1 RNU6-436P
AC015563.1 TBX2 MEN1 AC100778.1 DENND2D LINC02289 AC020659.2 MMS22L ENSG00000237298 ENSG00000240708 LOC100289206 KAT2B AC084082.1 ENSG00000225406 UNC5B FAM76B BCAT2 HMGCR CDK10 EIPR1 ZNF79 AC120024.1 PARP9 TEFM ENSG00000226822
CDK5RAP1 ATXN10 PRMT5 CTNNBL1 ARG2 ITFG1 RNU2-8P USP48 ZNF674 TSPAN1 AC026495.1 AC013549.4 TMEM212 IGLV6-57 BHLHE40-AS1 LINC01149 CLUL1 ENSG00000271040 OXR1 RPL12 ENSG00000259039 C17orf114 ARHGAP1 ALS2 AP001615.1
ARMC8P1 ZNF143 ENSG00000242198 PCGF1 EEF1A1 SEPTIN9 SYCP2 NKD2 ZNF341-AS1 INO80 ADIPOR1 Z98749.1 ENSG00000114374 TBC1D12 EEF1AKMT1 BRI3BP AP005131.3 RPL36P10 DENND5B SPRED2 ZNF37A SHROOM3 CCDC77 CLEC2D ZAP70
HEATR5A PRIM2 LINC02593 ENSG00000266824 CD163L1 NACC1 ARAP1 MIR3163 MEA1 PIPOX PRKAB1-AS1 SNX5 JKAMP CDC5L NKIRAS1 AMDHD1 GLYR1 PDCD6 DCAF6 RNU5E-4P ENSG00000213433 TBCD IL6 MRPL50 SNHG8
MRPS14 BTN2A1 STXBP1 SBDSP1 LINC00557 AKIRIN1 CCDC102A NLRC4 PRAME-AS DPH6 RIF1 ARMC7 ENSG00000225039 SP7 PCYT1A PURA MAPK13 HMGB1 CRTC3 SLC12A6 ENSG00000215586 IL18 TNIP1 BANP BMERB1
ITGB1-DT TBC1D22A AL499627.1 ZIC1 MYO7B MDFIC LYRM1 MED9 GALNT13 ABHD1 GGNBP2 OTUD6B ENSG00000230647 CCDC80 CBY1 ADI1 SKAP1 RPS6P9 RPL17P44 RFX2 EIF2A BMP2K NFAT5 KIDINS220 SERTAD2
AC007038.2 SPPL2B AL132711.1 ENSG00000228327 AC099482.1 NT5C2 BTRC HADH ZNF3 MOGS PCYT1B ST3GAL2 HRAS TIGD2 UNK ENSG00000274414 PTP4A2 CDK11A C9 ZXDB DEFB110 SERPINB6 DDX56 SYNM ICMT
VARS2 RMND5B ZNF721 NOP14 CTNND1 NFE2 RN7SL736P ENSG00000259621 VMP1 WDR27 POSTN TRPM7 ZSWIM5 PSKH2 LAMP1 MIR5706 MRPL48 LOC124905134 LINC01549 ENSG00000229023 AC080013.4 CTSA POU5F1P3 MTCO1P8 MS4A4E
NMRAL1 RMP24P1 MIR3661 ARRDC3 PIRT LENG8 ATOH8 SPIRE1 AC245014.3 ABCA15P SULT1A1 MYCBP2 RNVU1-21 TBX10 FRG1 RARB LUCAT1 C1S ENSG00000278862 ME1 MYO6 SIL1 ENSG00000271380 ENSG00000270868 ENSG00000279509
ZBTB6 IFI44L TP53BP2 AL513165.1 UTP25 GRM5 TOP1MT TMEM97P1 CSTPP1 CCT8 ENSG00000255257 AP003117.1 CLPB ITGA6 ADD3 DAPP1 LINC01291 TRAPPC9 NR2F1-AS1 KLHL33 FUBP3 STK32C ENSG00000237854 USP3 RWDD1
AC007923.1 FAF1 MIER3 AL589990.1 RPS5P5 SNX2 USP7-AS1 CFLAR-AS1 EMC8 DOP1A MRPS21 LOC124900516 TERC GORAB-AS1 VXN CITED2 SH2D2A SACK1E SCAND1 FOXP1 ENSG00000228340 DCUN1D3 GLIPR1L2 AP4E1 RN7SL788P
VWA8 KIFAP3 FARP1 KHK YWHAZ AL135787.1 ENSG00000269749 ZFYVE19 IGF1R RNU6-168P PGAP1 DBR1 APOLD1 ENSG00000280426 RALGPS2 ENSG00000278896 NAT10 COX16 MTOR HOXA11-AS MIR548AG2 BRIP1 ZNF608 LRRC27 INO80B
SULT1A2 ENSG00000279460 SAXO1 ZCCHC9 MIR300 TAF6L ENSG00000233723 ARL14EP ETV4 ZNF461 TLR6 HGFAC ENSG00000265451 WASF2 CAV1 PCMT1 RPL21P42 ZP1 ENSG00000018607 ZC3H3 PDE7B ENSG00000283299 NONO PPP4R1 PLEKHG5
LINC00488 AARSD1 LOC105371824 KTN1 AP000487.2 DDX27 MIR1538 GATAD2A RPS19 ANO6 STX16-NPEPL1 AC092171.4 TMEM107 DHRS7 AL031118.1 RND3 RNVU1-27 LINC02444 SQSTM1 CD8A MIA2 7SK ACSS2 EPHX1 TRMT2B
QTRT1 GSTA1 SLC22A15 GMDS SEPTIN7P2 THADA HS6ST2 ENSG00000267140 TMEM259 TRUB2 PSMD14 ENSG00000267174 AAK1 TTC12 BLMH MYO9B SPOPL TSPAN19 ZNF213 BTBD9 TTC39C FO704657.1 CCDC196 OPA3 ENSG00000253483
SSBP1 ENSG00000235035 ITPR1 CSHL1 CCND3 RNA5SP535 NDUFAF3 ZFC3H1 HSD17B6 SF1 PLEKHM1 MCPH1 KLHL12 MED8 TMCO6 ENSG00000213028 TTC41P RN7SL25P AP001442.1 PCSK1 CNN3 INHA TDG AAAS WDR1
CTSB HNRNPAB ENSG00000227514 DYNC2I1 TOP3A DCUN1D2 VPS72 PDCD10 ZSWIM4 WDR41 LANCL2 HHIP-AS1 CPA4 NEDD8 NUSAP1 ENSG00000280127 NDUFAF1 AL137060.3 ENKD1 HSPA6 FAIM2 HUNK ENSG00000277108 LAP3 GOLGA1
HAUS8 FER1L4 TMEM82 FGF18 FLJ40288 BAG6 RTEL1 COL25A1 RHOBTB1 FAM228B GSK3B-DT AC137579.2 ARPP21 ENGASE ENSG00000253445 AQP5-AS1 SUCLG2 SGTB USP7 TFEB SRRM2-AS1 EMC9 RAP2C LOC124904965 RNF141
AC079349.1 ACTA2 AP003059.2 MYH7B JMJD6 GPRC5B MLH3 AC079305.1 ENSG00000238166 FSHB LINC01132 SRRT LRRC39 SPATS2L FBXO48 NID2 STMN1 PPP4R3B-DT MIR4499 ENSG00000260249 ENSG00000196096 TNFRSF21 LINC00881 CWC25 LONP2
DNAJA3 AC016252.1 SCAND3 WDR70 ENSG00000276388 ACE2-DT SPIN1 FAM219A AC078852.2 GCLM ATF5 PSMB1 TXN2 RBBP7 LINC02997 ENSG00000196826 AC005261.3 LINC01703 POLR2B NUP133 FASTKD2 TK1 MFF AL132657.1 PRMT8
LSM5 ATG12 ZSCAN16-AS1 OLR1 HARBI1 GPAT4 PEX13 GADD45A KRT16 LINC00836 ADAM28 FLCN SLC35B4 ENSG00000272273 PRDX2 MIR124-2HG NDUFA11 ENSG00000224493 PSIP1 LINC02524 RPS7 ZYG11A LOC124900414 ARHGEF9 ZNF407
ATAD2B ADAMTS2 AKR1B1 AC015849.2 MIR6854 ENSG00000237945 CDC20-DT COPB2-DT SPX EPS8L1 AC008738.5 ZFAND3-DT RC3H2 METTL13 RN7SL685P AC095057.2 ENSG00000234724 CORIN-AS1 NQO1 VIM BTN2A2 ENSG00000236044 NYX PLIN1 CACYBP
LRP12 BMS1 GRIK1-AS3 TXK MKLN1 RN7SL244P DDR2 SNX11 ENSG00000229834 PLEKHM1P1 OLFM1 LINC00958 Z93241.1 AC008588.1 ENSG00000238266 NEDD4L DCX USP8 LINC01339 RPL5P24 FHL2 STX3 LINC02846 KANSL3 ENSG00000255968
ZNF599 CSDE1 LOC105372040 LINC03065 ENSG00000276673 TUBB7P USP34 NAA15 LRP8 ENSG00000244720 SNORD12 ASXL1 MIR3678 AL353651.1 EAF2 SRSF10 GH1 S100A2 DNASE2B ENSG00000235354 ENSG00000270708 MRPL54 ADAP2 CYP1A1 NALCN-AS1
RNU6-777P PCNX4 AQR SNORA24 FBXL5 TMEM40 TM2D2 MAD1L1 NR3C2 ITGB8 AC068831.6 SLF1 BCAR1 NMD3 GRHL3 ARHGDIA MAP3K21 ENSG00000253257 POC1A CYYR1-AS1 ENSG00000223511 GPX2 ENSG00000231211 CCDC170 PTK7
RN7SKP196 TRIM16L PCGF3-AS1 CANX ANXA11 TMEM106A DENND4C TRIM11 CDC42BPA CIB4 ENSG00000231991 LNX1 EED HARS1 RNVU1-19 ATP5PBP8 CDCA8 RALBP1 HACE1 LYVE1 LARS2 TRERF1 ENSG00000224093 RNU1-62P EZR-AS1
ERCC6L2-AS1 ERCC6L2 RNU6-135P IFNAR1 AC067930.1 CDIP1 ENSG00000278400 UBL5 CLDN16 TMTC3 PARG CYP39A1 SIRT4 CEP63 RPL23AP42 CAPN2 GABRR3 ENSG00000266304 QTRT2 FDPS ADAT1 MYG1 ENSG00000231758 LUZP1 AC092954.2
LOC100420122 GCC2-AS1 PPP4R3B RCN2 RPS17P10 AC004160.1 AP003419.3 SLC38A12 DDX20 CASP10 PMPCA SEPTIN7P9 KLC1 AP001043.1 MED22 COX20 FRYL ENSG00000274004 THAP2 ENSG00000120709 ENSG00000257155 SF3B3 PRKAR1A STAT6 LTA4H
EHD4 CARD8 NECAP2 NSA2 SRD5A3 MASTL KEL IGHV3-21 UBXN2A MRPS24 ENSG00000231471 Z95114.4 STYK1 NQO1-DT WDR13 ATAD2 DDHD2 AC083843.2 CAMK2D LOC124902888 INTS7 HSPA5-DT Z99943.1 ISCA2 LPAR5
BICRA LOC101928893 ZNF189 SCN8A USP16 CCDC137 AC104653.2 GNPDA1 SCPEP1 NMNAT1 WDR31 TTLL11 GMDS-DT ENSG00000250362 DBP DMAP1 CXCL13 OGDH AAR2 ENSG00000265758 AC005323.1 ENSG00000236378 AC053503.5 KBTBD6-DT TGFB2
CEP170 TMEM243 USP42 U2SURP-AS1 ATP1B3 AP002008.1 PPT2-EGFL8 ZFAND6 MRPS31 CALHM4 ENSG00000246560 CDV3 ZNF397 FOS PAX9 PPP6R1 RNVU1-31 LINC02615 FLOT1 TXNRD2 ENSG00000276678 NR6A1 LOC105370586 APP TOMM7
RNU6-887P RPL23AP56 KBTBD6 CHCHD1 RNU6-321P NREP PLEKHA7 ENSG00000167774 UMAD1 CNTD1 ENSG00000281772 CACNA2D4 ACVR1 ZZZ3 SNORD55 RPL19P14 CAB39 AC107884.2 FHL1 P2RY10BP LIPH HOXC4 ENSG00000249293 FRG1CP PUM3
ENSG00000223631 TPRA1 AC254633.1 ENSG00000277966 ENSG00000244668 KANSL1L AC020978.4 AL121652.1 PRRC2C PABIR3 LSM7 LDHD ENSG00000180385 VPS51 CHILL1 RNA5SP318 DMAC2 SNRPB2 AC118553.1 ENSG00000241103 RBFOX1 ZNF711 C5orf47 ENSG00000236445 UBE2E1
CKMT2-AS1 RHBDF1 ENSG00000169093 DNAI1 EWSR1 ACTB UROS SEMA4C SETBP1-DT LOC124904154 LCTL SCGB2B2 NRCAM STK11IP MITD1 MAL2 NAGPA-AS1 FHL1P1 RXRG AC005291.2 ELMOD3 ENSG00000234709 GPN3

Factor: MAFF (MAF bZIP transcription factor F)
